Decreased circulating complement factor B concentration
Homo sapiens, Human Phenotype Ontology gene annotations

Concentration of the complement component factor B in the blood circulation below the lower limit of normal.

Identifier: HP:0005416
Synonyms: Decreased serum complement factor B; Decreased serum factor b
Parent terms: is a Reduced circulating complement concentration

Genes with this phenotype in their diseases (5):
- CFB (complement factor B): complement factor b deficiency (OMIM:615561)
- CFH (complement factor H): hemolytic uremic syndrome, atypical, susceptibility to, 1 (OMIM:235400)
- CFHR1 (complement factor H related 1): hemolytic uremic syndrome, atypical, susceptibility to, 1 (OMIM:235400)
- CFHR3 (complement factor H related 3): hemolytic uremic syndrome, atypical, susceptibility to, 1 (OMIM:235400)
- CFI (complement factor I): complement factor I deficiency (OMIM:610984, 2/3)
